Organism: Xenopus laevis
Source: Gene Ontology annotations
Aspect: cellular component
Evidence codes: IEA electronic annotation; ISS sequence or structural similarity

Genes annotated directly (6):
- cnot10.L: part of, IEA; ISS
- cnot10.S: part of, IEA; ISS
- cnot6l.L: part of, ISS
- cnot6l.S: part of, ISS
- cnot7.S: part of, IEA; ISS
- patl1.L (protein associated with topoisomerase II homolog 1 L homeolog): part of, ISS

Genes annotated directly: part of, IEA (6):
cnot11.L, cnot11.S, cnot4.S, cnot8.L, cnot8.S, cnot9.L

Further genes annotated to more specific terms (5):
- cnot1.L
- cnot1.S
- cnot2.S
- cnot3.L
- cnot3.S

GO term: CCR4-NOT complex
The Ccr4-Not complex is an eukaryotically conserved deadenylase that can initiate cytoplasmic mRNA decay, and reduce translation by releasing poly(A)-binding protein (Pab1/PABPC1). Ccr4-Not contains seven core subunits, including two poly(A)-specific exonucleases, Ccr4/CNOT6/CNOT6L and Caf1/Pop2/CNOT7/CNOT8.
Identifier: GO:0030014
Parent terms: is a intracellular protein-containing complex
Child terms with annotated genes: CCR4-NOT core complex (5)
